Set: female sex differentiation
Species: Danio rerio
Database: FishEnrichr library Phenotype GeneRIF Predicted zscore
Set type: genes predicted for the term from their co-expression with genes already linked to it

Genes (91):
- abrab (actin binding Rho activating protein b)
- agtpbp1 (ATP/GTP binding carboxypeptidase 1)
- aicda (activation induced cytidine deaminase)
- anos1b (anosmin 1b)
- asic4b (acid sensing ion channel subunit family member 4b)
- atp6ap2 (ATPase H+ transporting accessory protein 2)
- avpr1ab (arginine vasopressin receptor 1Ab)
- b3glcta (beta 3-glucosyltransferase a)
- bhlhe41 (basic helix-loop-helix family, member e41)
- celf2 (cugbp, Elav-like family member 2)
- cers1 (ceramide synthase 1)
- cib2 (calcium and integrin binding family member 2)
- clcn2b (chloride voltage-gated channel 2b)
- clstn1 (calsyntenin 1)
- ctnnb1 (catenin beta 1)
- cyp19a1a (cytochrome P450 family 19 subfamily A member 1a)
- cyp21a2 (cytochrome P450 family 21 subfamily A member 2)
- dhx33 (DEAH-box helicase 33)
- diaph2 (diaphanous related formin 2)
- dlx4b (distal-less homeobox 4b)
- emx3 (empty spiracles homeobox 3)
- fadd (Fas associated via death domain)
- fgf1a (fibroblast growth factor 1a)
- fgf5 (fibroblast growth factor 5)
- fgfrl1b (fibroblast growth factor receptor like 1b)
- fosab (Fos proto-oncogene, AP-1 transcription factor subunit b)
- foxo6a (forkhead box O6 a)
- foxo6b (forkhead box O6 b)
- frzb (frizzled related protein)
- gbf1 (golgi brefeldin A resistant guanine nucleotide exchange factor 1)
- gcgrb (glucagon receptor b)
- gfi1ab (growth factor independent 1A transcription repressor b)
- her11 (hairy-related 11)
- hipk2 (homeodomain interacting protein kinase 2)
- hsp70.3 (heat shock cognate 70-kd protein, tandem duplicate 3)
- hsp90aa1.2 (heat shock protein 90 alpha family class A member 1, tandem duplicate 2)
- htt (huntingtin)
- ifng1r (interferon gamma related)
- irf6 (interferon regulatory factor 6)
- jam2b (junctional adhesion molecule 2b)
- kcnip3b (potassium voltage-gated channel interacting protein 3b)
- kidins220b (kinase D interacting substrate 220b)
- kif5aa (kinesin family member 5A, a)
- klf7a (KLF transcription factor 7a)
- lgr4 (leucine rich repeat containing G protein-coupled receptor 4)
- lhx2b (LIM homeobox 2b)
- lhx9 (LIM homeobox 9)
- lmx1bb (LIM homeobox transcription factor 1, beta b)
- mapk8b (mitogen-activated protein kinase 8b)
- msi2b (musashi RNA-binding protein 2b)
- mul2 (mitochondrial E3 ubiquitin protein ligase 2)
- mxtx2 (mix-type homeobox gene 2)
- nav3 (neuron navigator 3)
- ndr2 (nodal-related 2)
- npas4a (neuronal PAS domain protein 4a)
- npas4l (neuronal PAS domain protein 4 like)
- nr5a1a (nuclear receptor subfamily 5, group A, member 1a)
- nrp2b (neuropilin 2b)
- nsfa (N-ethylmaleimide-sensitive factor a)
- nsmfb (NMDA receptor synaptonuclear signaling and neuronal migration factor b)
- ntrk3a (neurotrophic tyrosine kinase, receptor, type 3a)
- olfm1a (olfactomedin 1a)
- olfm1b (olfactomedin 1b)
- opn4xb (opsin 4xb)
- otx1 (orthodenticle homeobox 1)
- pak1 (p21 protein (Cdc42/Rac)-activated kinase 1)
- pitx2 (paired-like homeodomain 2)
- plxna2 (plexin A2)
- ppm1e (protein phosphatase, Mg2+/Mn2+ dependent, 1E)
- prdx1 (peroxiredoxin 1)
- pth4 (parathyroid hormone 4)
- rtn4r (reticulon 4 receptor)
- rxfp1 (relaxin family peptide receptor 1)
- scube1 (signal peptide, CUB domain, EGF-like 1)
- sema6a (sema domain, transmembrane domain (TM), and cytoplasmic domain, (semaphorin) 6A)
- sim1a (SIM bHLH transcription factor 1a)
- six3a (SIX homeobox 3a)
- slc7a6os (solute carrier family 7 member 6 opposite strand)
- slit2 (slit homolog 2 (Drosophila))
- soat2 (sterol O-acyltransferase 2)
- sox17 (SRY-box transcription factor 17)
- sox6 (SRY-box transcription factor 6)
- spon1b (spondin 1b)
- stmn4 (stathmin-like 4)
- tafazzin (tafazzin, phospholipid-lysophospholipid transacylase)
- tbcd (tubulin folding cofactor D)
- tcf7l2 (transcription factor 7 like 2)
- tgfbi (transforming growth factor, beta-induced)
- tnni1a (troponin I type 1a (skeletal, slow))
- ucn1 (urocortin 1)
- vegfd (vascular endothelial growth factor D)
